Organism: Mus musculus
Source: miEAA, GO Annotations indirect mature

microRNAs (3):
mmu-miR-17-5p, mmu-miR-26a-5p, mmu-miR-15a-5p

microRNA set: RNA import into nucleus (GO:0006404)
